Organism: Mus musculus
Source: Alliance of Genome Resources disease annotations
Evidence codes: IEA electronic annotation; TAS traceable author statement

Associated genes (2):
- Lrrk1 (leucine-rich repeat kinase 1): implicated via orthology, IEA based on Lrrk (Dme)
- Lrrk2 (leucine-rich repeat kinase 2): implicated, TAS (Tg(Lrrk2*G2019S)2Yue) PMID:20130188 | implicated via orthology, IEA based on LRRK2 (Hsa)

Disease: Parkinson's disease 8
A late onset Parkinson's disease that has material basis in heterozygous mutation in the LRRK2 gene, which encodes leucine rich repeat kinase 2 (dardarin), on chromosome 12q12.
Identifier: DOID:0060371
Synonyms: autosomal dominant Parkinson's disease 8; autosomal dominant Parkinson disease 8; LRRK2-RELATED CONDITION; PARK8; Parkinson disease 8
Parent terms: is a autosomal dominant disease; is a late onset Parkinson's disease
